Barasertib
Homo sapiens, KEA3, KinomeScan library

Content: kinases bound by a drug in KINOMEscan assays

Kinases bound (85):
AAK1, ABL1, ANKK1, AURKA, AURKB, AURKC, AXL, BLK, BMPR1B, BTK, CDK11A, CDK11B, CDK7, CDKL2, CDKL5, CIT, CLK4, CSF1R, CSK, CSNK1A1, DDR1, DDR2, DSTYK, EGFR, EIF2AK1,
EPHB6, ERBB2, ERBB3, ERBB4, FLT3, FLT4, GAK, HCK, HIPK1, HIPK2, HIPK3, HIPK4, IRAK3, KIT, LCK, LTK, LYN, MAP3K19, MAP3K7, MAP4K2, MAP4K5, MAPK10, MELK, MET, MINK1,
MK09, MKNK2, MP2K1, MP2K2, MP2K5, MST1, MST1R, MUSK, NEK4, NTRK1, NTRK2, PGFRA, PGFRB, PHKG1, PIK3C2G, PIK3CA, PKNB, PLK4, RET, RIPK2, RIPK4, RPS6KB1, SRC, SRMS, STK10,
STK17A, STK24, STK26, STK36, TEK, TIE1, TTK, VGFR1, VGFR2, YES1
